Organism: Caenorhabditis elegans
Source: WormEnrichr library Coexpression Predicted GO Biological Process 2018
Set type: genes predicted for the term from their co-expression with genes already linked to it

Genes (200):
abch-1, abcx-1, acr-10, acr-11, acr-14, acr-7, aexr-2, aptf-1, aqp-4, arl-3, ast-1, atf-4, atgp-1, B0198.3, B0205.4, bbs-1, bbs-2, bbs-8, bre-1, bro-1, bus-17, bus-18, bus-2, bus-22, bus-8,
C05C8.7, C26C6.9, C30A5.10, C47F8.5, C55A6.7, C56G2.4, calf-1, cav-2, cdf-2, cdh-3, ceh-22, ceh-28, ceh-31, ceh-34, ceh-6, ces-1, che-13, che-2, cka-2, clhm-1, col-105, col-76, cope-1, cup-4, daf-10,
daf-19, dct-14, decr-1.1, dep-1, dhhc-11, dhs-21, dma-1, dre-1, dsc-1, dyf-1, dyf-18, dyf-6, E03H4.3, eat-2, egl-38, ehn-3, erd-2.1, ets-5, exc-5, exc-7, F11A10.6, F14B6.4, F25E2.3, F26E4.3, F41E7.2,
F48F7.3, F49E12.10, F57B9.1, F59F5.3, fax-1, galt-1, glct-3, glf-1, glr-8, gpa-17, haly-1, hgo-1, his-41, hlh-13, hlh-15, hlh-6, ift-20, ift-74, ifta-2, ikb-1, inpp-1, jbts-14, jkk-1, K02G10.5, K07C11.10,
let-4, lgc-20, lgc-27, lgc-28, lgc-34, lgc-44, lim-4, lim-7, lin-11, lin-44, lpr-1, lpr-4, lpr-6, mab-21, mab-9, mboa-1, mdl-1, mig-1, mig-17, mks-2, mks-3, mksr-1, mksr-2, mls-1, mps-2,
mul-1, nas-6, nhr-23, nhr-258, nhr-8, nhx-1, nhx-9, nipi-4, nmgp-1, nphp-1, nstp-10, osm-12, osm-5, osm-6, peb-1, pfut-1, pha-2, phy-4, plpp-1.2, pst-1, pst-2, ptr-1, ptr-4, qdpr-1, R05G6.5,
R07B7.9, ric-19, rrc-1, sfrp-1, sgn-1, soc-2, spon-1, srh-127, srh-219, srh-244, srh-25, srh-303, strm-1, sup-9, sym-2, T06A4.1, T06C12.12, T09E11.10, T09F5.1, T15D6.5, tap-1, tba-6, tbx-2, tmem-218, tmem-231,
ttr-52, twf-2, twk-35, unc-115, unc-14, unc-3, unc-38, unc-42, unc-69, unc-83, unc-86, unc-98, vab-3, vps-25, W02B12.1, W03F9.4, W03G11.3, W09D10.5, wrt-1, xbx-1, Y105E8B.9, Y38C1AB.1, Y71F9AR.2, zipt-16, ZK792.7

Gene set: protein O-linked glycosylation (GO:0006493)
